Organism: Homo sapiens
Source: Enrichr library Rummagene transcription factors
Set type: gene sets mined from supplementary tables of open-access papers
Resource: https://rummagene.com/

Genes (24):
ALDH7A1 ARHGEF12 CAPZB CCR1 CD14 CSF1 GATA3 HES1 HMGA1 IDH1 JUP LATS2 MDH2 MRPS18B NFS1 NRTN NUDT15 SCD SIAH2 TFPI2 TGFB2 TGM2 TLE3 USO1

Gene list: PMC8724844-bt-30-1-98-supple2.xlsx-Hallmark pathways-NFE2L2 NFE2L2
Study: PMC8724844
